Organism: Mus musculus
Source: Alliance of Genome Resources disease annotations
Evidence codes: IEA electronic annotation

Associated genes (1):
- Ndufs4 (NADH:ubiquinone oxidoreductase core subunit S4): implicated via orthology, IEA based on NDUFS4 (Hsa)

Disease: nuclear type mitochondrial complex I deficiency 1
A nuclear type mitochondrial complex I deficiency that has material basis in homozygous or compound heterozygous mutation in the NDUFS4 gene on chromosome 5q11.2.
Identifier: DOID:0112074
Synonyms: MC1DN1
Parent terms: is a autosomal recessive disease; is a nuclear type mitochondrial complex I deficiency
